# congenital central hypoventilation syndrome

Organism: Danio rerio
Source: Alliance of Genome Resources disease annotations
Evidence codes: IEA electronic annotation

An autonomic nervous system disease characterized by reduced responsiveness of the respiratory center to carbon dioxide, diminished pupillary light responses, and other symptoms related to defects in the autonomic nervous system and that has material basis in most commonly heterozygous mutation in the PHOX2B gene on chromosome 4p13 and less frequently mutations in the RET, GDNF, EDN3, BDNF, or ASCL1 genes.

Associated genes (8):
- bdnf (brain derived neurotrophic factor): implicated via orthology, IEA based on BDNF (Hsa)
- lbx1b (ladybird homeobox 1b): implicated via orthology, IEA based on LBX1 (Hsa)
- phox2ba (paired like homeobox 2Ba): implicated via orthology, IEA based on PHOX2B (Hsa); IEA based on PHOX2B (Hsa), Phox2b (Mmu)
- myo1ha (myosin IHa): implicated via orthology, IEA based on MYO1H (Hsa)
- tlx3b (T cell leukemia homeobox 3b): implicated via orthology, IEA based on Tlx3 (Mmu)
- myo1hb (myosin IHb): implicated via orthology, IEA based on MYO1H (Hsa)
- phox2bb (paired like homeobox 2Bb): implicated via orthology, IEA based on PHOX2B (Hsa), Phox2b (Mmu); IEA based on PHOX2B (Hsa)
- lbx1a (ladybird homeobox 1a): implicated via orthology, IEA based on LBX1 (Hsa)

Identifier: DOID:0060731
Synonyms: CCHS; congenital central alveolar hypoventilation syndrome; congenital central hypoventilation; congenital failure of autonomic control; congenital Ondine curse; idiopathic congenital central alveolar hypoventilation
Parent terms: is a autosomal dominant disease; is a physical disorder; is a autonomic nervous system disease; is a syndrome; is a Hypoventilation; is a central sleep apnea
